AHDC1
Homo sapiens, miEAA, miRTarBase mature

microRNAs (40):
hsa-miR-6721-5p, hsa-miR-149-3p, hsa-miR-486-3p, hsa-miR-423-5p, hsa-miR-6778-5p, hsa-miR-6780a-5p, hsa-miR-3612, hsa-miR-3184-5p, hsa-miR-6799-5p, hsa-miR-3689c, hsa-miR-4763-3p, hsa-miR-6511a-5p, hsa-miR-6756-5p, hsa-miR-484, hsa-miR-3689b-3p, hsa-miR-3689a-3p, hsa-miR-6766-5p, hsa-miR-1273h-5p, hsa-miR-193b-3p, hsa-miR-4688, hsa-miR-28-5p, hsa-miR-4722-5p, hsa-miR-1233-5p, hsa-miR-1827, hsa-miR-30b-3p,
hsa-miR-6743-5p, hsa-miR-6883-5p, hsa-miR-19b-3p, hsa-miR-6805-5p, hsa-miR-19a-3p, hsa-miR-650, hsa-miR-6779-5p, hsa-miR-2467-3p, hsa-miR-1910-3p, hsa-miR-1207-5p, hsa-miR-6785-5p, hsa-miR-3139, hsa-miR-708-5p, hsa-miR-7106-5p, hsa-miR-4728-5p
